Disease: Silver-Russell syndrome
Species: Caenorhabditis elegans
Database: Alliance of Genome Resources disease annotations
Description: A physical disorder that is characterized by severe intrauterine growth retardation, poor postnatal growth, craniofacial features such as a triangular shaped face and a broad forehead, body asymmetry, and a variety of minor malformations.
Identifier: DOID:14681
Synonyms: RSS; Silver Russell dwarfism; SRS
Parent terms: is a chromosomal disease; is a physical disorder; is a syndrome; is a Multiple Abnormalities; is a Dwarfism; is a Craniofacial Abnormalities
Evidence codes: IEA electronic annotation

Associated genes (1):
- hmg-11 (HMG): implicated via orthology, IEA based on HMGA2 (Hsa), Hmga2 (Mmu)
